actin lateral binding
Candida albicans SC5314, Gene Ontology annotations

Binding to an actin filament along its length.

Identifier: GO:0003786
Parent terms: is a actin filament binding
Aspect: molecular function
Evidence codes: IEA electronic annotation

Genes annotated directly (1):
- CAALFM_CR03520CA (uncharacterized protein): enables, IEA
